Gene list: cardiac conduction
Species: Danio rerio
Database: FishEnrichr library Phenotype GeneRIF Predicted zscore
Set type: genes predicted for the term from their co-expression with genes already linked to it

Genes (67):
actc2, alcama, aqp8a.1, avpr1aa, bmp10, cdh2, cdh5, cmlc1, dtnba, dusp6, fgf3, flncb, fxyd3, gapdh, gas6, gata4, gata5, gata6, ghrb, gna12a, gpib, heg1, hspb11, hspb7, il6st,
itga5, jam3b, kank2, kcnh6a, lhcgr, lrrc39, mcamb, mef2ca, msrb3, mustn1b, mylk3, myo18ab, myo1ea, nkx2-5, nppa, nppb, pgk1, plekha7a, popdc2, ppp2r3a, pth4, rbm24a, rnf207b, rock2a, smyd1b,
styxl2, tbx20, tbx5a, tek, tgfb2, tgfb3, tmem88a, tnnt2a, trim63a, trpv4, unc45b, vdac2, wnt2ba, wnt2bb, wwtr1, zbtb4, zeb1b
